Organism: Homo sapiens
Source: Harmonizome
Disease- or phenotype-causing gene mutations for heritable human diseases or phenotypes curated from biomedical publications

HOXD13 (brachydactyly-syndactyly syndrome; OMIM mapping confirmed by DO. [SN]. (Human Disease Ontology, DOID_0050689))
RAD51 (mirror movements 2)
DGAT1 (?diarrhea 7)
DURS1 (duane retraction syndrome 1)
TIRAP ({bacteremia, protection against})
TAP2 (wegener-like granulomatosis)
DMXL2 (?polyendocrine-polyneuropathy syndrome)
CYP19A1 (aromatase deficiency; Aromatase deficiency disrupts the synthesis of estradiol, resulting in hirsutism of mothers during gestation of an affected child; pseudohermaphroditism and virilization in women; and tall stature, osteoporosis and obesity in men. (Orphanet Rare Disease Ontology, Orphanet_91))
ZEB2 (mowat-wilson syndrome; Mowat-Wilson syndrome (MWS) is a multiple congenital anomaly syndrome characterized by a distinct facial phenotype, intellectual disability, epilepsy, Hirschsprung disease (HSCR; see this term) and variable congenital malformations. (Orphanet Rare Disease Ontology, Orphanet_2152))
LIPA (cholesteryl ester storage disease)
PAFAH1B1 (subcortical laminar heterotopia)
THAP1 (dystonia 6, torsion)
FKBP10 (bruck syndrome 1)
LRRC8A (agammaglobulinemia 5)
ACTG1 (baraitser-winter syndrome 2)
ERF (craniosynostosis 4)
MENAQ1 ({menarche, age at, qtl})
HHPP (hyperhidrosis palmaris et plantaris)
OTSC8 (otosclerosis 8)
ZNF423 (nephronophthisis 14)
PRLR (?hyperprolactinemia; An acquired metabolic disease that has_material_basis_in the presence of abnormally-high levels of prolactin in the blood. (Human Disease Ontology, DOID_12700))
RP29 (retinitis pigmentosa 29)
LRP5 (osteosclerosis; A bone remodeling disease that results_in abnormal elevated bone density or mass. (Human Disease Ontology, DOID_4254))
ITPA ([inosine triphosphatase deficiency])
DYT21 (dystonia 21)
ERBB3 (lethal congenital contractural syndrome 2)
TIMM8A (jensen syndrome; A syndrome that is characterized by sensorineural hearing loss with onset in infancy, followed in adolescence by progressive optic nerve atrophy with loss of vision and in adulthood by progressive dementia. (Human Disease Ontology, DOID_0050867))
GLA (fabry disease; OMIM mapping confirmed by DO. [SN]. (Human Disease Ontology, DOID_14499))
CTLA4 ({hashimoto thyroiditis}; An autoimmune disease of endocrine system that involves inflammation located_in thyroid gland caused by the immune system reacting against its own tissues. (Human Disease Ontology, DOID_7188))
ABCD1 (adrenoleukodystrophy; A leukodystrophy that disrupts the breakdown of very-long-chain fatty acids resulting in progressive brain damage, failure of the adrenal glands and eventually death. (Human Disease Ontology, DOID_10588))

Collection: OMIM Gene-Disease Associations
